ubiquitin-like protein ligase activity (GO:0061659)
Caenorhabditis elegans, WormEnrichr library GO Molecular Function GeneRIF Predicted zscore

Set type: genes predicted for the term from their co-expression with genes already linked to it

Genes (200):
gdi-1, B0205.1, srdf-2.1, F10E9.3, npp-19, snr-4, mex-5, pola-1, F41G3.6, dscc-1, T28D9.4, meg-2, rnr-1, DY3.8, F19B6.1, Y46H3C.5, penr-1, F35G2.3, F47G3.3, dsh-2, ubc-9, mcm-3, Y39G10AL.1, F48A11.4, cfim-2,
F58A4.2, cdl-1, pcn-1, rpt-4, imb-2, glel-1, ani-1, F52D2.12, htz-1, teg-4, lin-54, tsp-12, lrr-1, sur-6, mcm-2, prp-17, sgo-1, Y71A12B.11, ulp-2, egc-2, ZK1127.3, rpt-5, mcm-4, bud-31, cdk-4,
lin-35, ceh-49, enri-2, chdp-1, F56F11.4, hrpf-2, R02C2.1, prmt-9, tost-1, npp-10, lmn-1, ZK688.7, rfc-2, meg-1, F26F4.5, isw-1, Y37D8A.4, xpo-2, cct-5, cdc-5L, ddx-17, rpa-2, npp-8, skr-12, rnp-3,
rae-1, C25A1.1, swsn-1, rad-51, sna-2, ubc-12, C49F5.3, zen-4, T19H12.2, bub-3, rpb-3, gld-3, hsr-9, dnj-23, mei-1, bra-2, mob-4, fzy-1, bcl-7, prp-19, air-1, skr-14, haps-1, ceh-83, lin-53,
scc-1, kle-2, spt-16, C02B10.4, rfl-1, meg-3, ergo-1, baf-1, T23B3.1, hel-1, T05H10.4, nrde-3, par-2, F26A1.1, skr-13, ceh-39, ccch-5, nasp-2, tdp-1, ula-1, rsp-4, tba-1, plk-1, swsn-6, kbp-1,
xpo-1, cul-1, btb-8, Y39B6A.10, R05G9.3, rnf-1, gmpr-1, R11.4, aly-3, hda-1, asd-1, dcap-1, orc-5, mmab-1, psf-1, mex-6, cyb-3, C07D8.6, zipt-2.4, R05H5.3, Y25C1A.6, fbxb-84, snr-2, ubc-25, pkc-3,
C36B1.14, mrg-1, B0464.6, T16G12.4, rsp-2, rbm-3.1, npp-5, ran-1, rpn-9, hmbx-1, skr-15, F12E12.1, spn-4, rba-1, mcm-7, rbx-1, cyb-1, act-2, cdc-7, F53F8.3, efl-1, hcf-1, apc-11, rif-1.1, rtfo-1,
pkhm-2, rsp-6, skr-2, dph-6, tbb-1, asb-1, fbxb-81, ung-1, F28H1.1, zipt-9, wee-1.3, dlc-1, mdf-2, edc-3, rsp-7, Y106G6D.1, rsd-6, F15B10.3, B0205.9, rpn-6.1, Y37E11AL.3, lin-65, cdk-1, pri-1, erh-2
